# CCR4-NOT core complex

Organism: Saccharomyces cerevisiae S288C
Source: Gene Ontology annotations
Aspect: cellular component
Evidence codes: IBA biological aspect of ancestor; IDA direct assay; IEA electronic annotation; IPI physical interaction

The core of the CCR4-NOT complex. In Saccharomyces the CCR4-NOT core complex comprises Ccr4p, Caf1p, Caf40p, Caf130p, Not1p, Not2p, Not3p, Not4p, and Not5p.

Genes annotated directly (10):
- BTT1 (CCR4-NOT core subunit BTT1): part of, IPI with CAF130 PMID:18214544
- CAF130 (CCR4-NOT core subunit CAF130): part of, IPI with CDC39 PMID:11733989; IPI PMID:21669201
- CAF40 (CCR4-NOT core subunit CAF40): part of, IPI with CDC39 PMID:11733989; IPI PMID:21669201; IBA
- CCR4 (CCR4-NOT core exoribonuclease subunit CCR4): part of, IDA PMID:10490603; IPI PMID:21669201
- CDC36 (CCR4-NOT core subunit CDC36): part of, IPI with CCR4, POP2 PMID:10490603; IPI PMID:21669201; IEA
- CDC39 (CCR4-NOT core subunit CDC39): part of, IPI with CCR4, POP2 PMID:10490603; IPI PMID:21669201; IEA; IBA
- MOT2 (CCR4-NOT core ubiquitin-protein ligase subunit MOT2): part of, IPI with CCR4, POP2 PMID:10490603; IPI PMID:21669201; IEA
- NOT3 (CCR4-NOT core subunit NOT3): part of, IPI with CCR4, POP2 PMID:10490603; IPI PMID:21669201; IEA; IBA
- NOT5 (CCR4-NOT core subunit NOT5): part of, IPI with CCR4, POP2 PMID:10490603; IPI PMID:21669201; IEA; IBA
- POP2 (CCR4-NOT core DEDD family RNase subunit POP2): part of, IDA PMID:10490603; IPI PMID:21669201; IBA

Identifier: GO:0030015
Parent terms: is a intracellular protein-containing complex; part of CCR4-NOT complex
